GO term: biotin carboxylase activity
Species: Saccharomyces cerevisiae S288C
Database: Gene Ontology annotations
Description: Catalysis of the reaction: ATP + biotin-carboxyl-carrier protein + CO2 = ADP + phosphate + carboxybiotin-carboxyl-carrier protein.
Identifier: GO:0004075
Parent terms: is a ligase activity, forming carbon-nitrogen bonds
Aspect: molecular function
Evidence codes: IEA electronic annotation; IMP mutant phenotype; ISS sequence or structural similarity

Genes annotated directly (2):
- ACC1 (acetyl-CoA carboxylase ACC1): enables, IMP PMID:6108218; IEA
- HFA1 (acetyl-CoA carboxylase HFA1): enables, IEA; ISS
